activate
Homo sapiens, Harmonizome dataset GeneRIF Biological Term Annotations

Set type: biological term
Association: gene-biological term associations from literature-supported statements describing functions of genes
Measurement: association by literature curation

Genes (1056):
ABCA1, ABCA3, ABCB1, ABCC11, ABCC8, ABCG1, ABCG2, ABI1, ABL1, ACTG1, ACTR2, ACTR3, ADAM17, ADAMTS6, ADCYAP1, ADCYAP1R1, ADGRB1, ADGRG1, ADIPOQ, ADORA2B, ADRA1A, ADRB1, ADRB2, AFDN, AGAP2,
AGER, AGRN, AGT, AGTR1, AHR, AHSA1, AICDA, AIF1, AIM2, AIRE, AKAP12, AKT1, AKT2, AKT3, ALK, ALOX12, ALOX5, ANAPC10, ANGPT1, ANXA1, ANXA2, ANXA5, APAF1, APC, APCS,
API5, APIP, APOA4, APOBEC3A, APP, AR, ARF6, ARFGEF1, ARHGEF11, ARHGEF12, ARHGEF16, ARID1A, ARRB1, ARRB2, ATF1, ATF2, ATF3, ATM, ATR, AURKB, B2M, B3GALT5, BAD, BAHD1, BAK1,
BAX, BBC3, BCL11A, BCL2, BCL2L1, BCL2L11, BCL6, BDKRB2, BHLHA15, BHLHE40, BID, BIRC2, BIRC3, BIRC5, BMAL1, BMI1, BMP2, BMPR1A, BMPR2, BNIP3, BNIP3L, BRAF, BRCA1, BTG2, BTRC,
C1QA, C4BPA, CAMKK2, CAMTA1, CASP14, CASP3, CASP7, CASP8, CASP9, CASR, CATSPER1, CBLB, CCL11, CCL2, CCL4, CCN2, CCN3, CCNA2, CCNB1, CCND1, CCNE1, CCNK, CCNT1, CCR3, CCR5,
CCR7, CD14, CD1D, CD209, CD244, CD27, CD28, CD36, CD4, CD40, CD40LG, CD59, CD70, CD80, CD86, CDC23, CDC25C, CDC27, CDC42, CDCA7L, CDH1, CDH2, CDK1, CDK2, CDK6,
CDK9, CDKN1A, CDKN1B, CDKN2A, CDX2, CEBPA, CEBPB, CFAP92, CFH, CFL1, CGA, CHD4, CHEK1, CHEK2, CHRM1, CHRM3, CHRNA4, CHRNE, CHUK, CIITA, CLCA1, CLEC5A, CLOCK, CNTF, COL1A2,
COL4A1, COX17, CREB1, CREB3L1, CREB3L2, CREBBP, CREBZF, CRH, CRK, CRKL, CRP, CRYAA, CSF1, CSF2, CSK, CSMD1, CSNK1E, CTCFL, CTLA4, CTNNB1, CTSB, CTSD, CTSL, CWC22, CXADR,
CXCL10, CXCL11, CXCL12, CXCL2, CXCL8, CXCL9, CXCR2, CXCR4, CXXC4, CYBA, CYBB, CYCS, CYP1A1, CYP24A1, CYP2B6, CYP2C9, CYP2E1, CYP7A1, CYSLTR1, DCN, DCTN1, DDX41, DEFB103A, DEFB4A, DEK,
DENND1C, DFFB, DGKQ, DKK1, DLL1, DMPK, DNM1L, DNMT1, DOCK2, DOCK6, DRD1, DRD2, DRD5, DUX4L1, E2F1, E4F1, ECT2, EDN1, EEF1A2, EFNB2, EGF, EGFR, EGR1, EGR2, EGR3,
EIF2AK2, EIF2S1, EIF4A3, ELK1, ELMO1, ENO1, ENPEP, EP300, EPAS1, EPCAM, EPO, EPOR, ERBB2, ERBB3, ERBB4, ERN1, ESR1, ESR2, ESRRB, ETV1, ETV3, ETV4, EZH2, F10, F11,
F11R, F2, F2R, F2RL1, F2RL3, F3, F7, F8, F9, FAM170A, FANCA, FAS, FASLG, FASN, FBLIM1, FBLN5, FBXO5, FBXW7, FCGR1A, FCGR2A, FCN1, FCN3, FERMT3, FEZ1, FFAR1,
FGF19, FGF2, FGF21, FGFR2, FHIT, FHL2, FLI1, FLT1, FLT3, FLT4, FN1, FOS, FOXM1, FOXO1, FOXO3, FOXP3, FPR1, FPR2, FPR3, FSCN1, FSTL1, FZD5, GABBR1, GABRG2, GADD45A,
GADD45B, GALR2, GALR3, GAST, GATA1, GATA2, GBF1, GCG, GDF3, GH1, GHRH, GJA1, GLI1, GLI2, GLP1R, GNA11, GNA12, GNA13, GNA15, GNAI1, GNAQ, GNAS, GNB1, GNB3, GNG2,
GP1BA, GPHA2, GPHB5, GPR132, GPR39, GRM1, GRN, GSK3A, GSK3B, GSN, GZMM, H1-2, H2AZ1, H3-4, H3C2, HAMP, HBB, HBG1, HCAR2, HCFC1, HCK, HCN2, HCN4, HCRTR1, HGF,
HGFAC, HIF1A, HIF1AN, HJV, HLA-A, HLA-G, HLF, HMGB1, HMOX1, HNF1A, HNF4A, HNRNPA1, HNRNPK, HOXA13, HOXA@, HOXB5, HOXC4, HPN, HPSE, HRAS, HRG, HSD3B2, HSF1, HSP90AA1, HSP90B1,
HSPA1A, HSPA1B, HSPA5, HSPA9, HSPB1, HSPD1, HTR1A, HTRA2, HUS1, IBSP, ICAM1, ICMT, ID1, ID4, IDO1, IFI35, IFIH1, IFNB1, IFNG, IFNL4, IGF1, IGF1R, IGFBP3, IKBKB, IKBKE,
IKBKG, IL12A, IL13, IL13RA2, IL15, IL15RA, IL17A, IL17RA, IL17RB, IL18, IL18BP, IL1B, IL22RA1, IL24, IL25, IL27, IL2RA, IL33R, IL36A, IL36B, IL36G, IL4, IL5, IL6, IL6R,
IL6ST, ING4, INO80, INPP4B, INPPL1, INS, INSR, IQGAP1, IQSEC1, IRF1, IRF2, IRF3, IRF8, IRF9, IRS1, ISL1, ITCH, ITGA2, ITGA2B, ITGA3, ITGA4, ITGA5, ITGAL, ITGAV, ITGB1,
ITGB2, ITGB3, ITGB6, JAK2, JOSD1, JUN, JUND, JUP, KAT2B, KCNH2, KCNJ3, KCNJ5, KCNJ6, KCNJ9, KCNMA1, KCNN4, KCNQ1, KDM2A, KDR, KEAP1, KIF2B, KIT, KLF1, KLF4, KLK12,
KLK4, KLK5, KLKB1, KMT2A, KRAS, KRIT1, KRT14, LAMTOR5, LCP2, LDHAL6A, LEF1, LEP, LGALS1, LGALS3, LHCGR, LIF, LILRA2, LIMS1, LMO4, LMX1A, LPAR1, LPAR2, LPAR3, LRP6, LRRFIP1,
LST1, LTA, LTB, LTB4R2, LTF, LURAP1, LY96, LYL1, MAF, MAGI1, MAGI3, MAGOH, MAGOHB, MAML1, MAP2K1, MAP2K2, MAP2K7, MAP3K1, MAP3K20, MAP3K3, MAP3K7, MAPK1, MAPK14, MAPK3, MAPK8,
MAPK8IP1, MAPK9, MAPKAPK2, MAPRE2, MAPT, MAS1, MASP1, MASP2, MAVS, MBL2, MC1R, MC2R, MC4R, MCL1, MCRS1, MDM2, MDM4, MECOM, MED15, MEOX2, MET, MFAP2, MFAP5, MFGE8, MIB1,
MICA, MIF, MIR1246, MIR125A, MIR125B1, MIR155, MIR21, MIR210, MIR31, MIR451A, MLH1, MME, MMP1, MMP14, MMP17, MMP2, MMP3, MMP9, MOB4, MORF4L2, MPST, MRAP2, MRE11, MRPL23, MST1,
MT-CYB, MTA1, MTCH2, MTF1, MTOR, MUC1, MUC4, MUC5AC, MYB, MYBL2, MYC, MYD88, MYF5, MYF6, MYOD1, NAB2, NANOG, NANOGP1, NBN, NCF1C, NCK1, NCOA2, NCR1, NCR3, NDFIP1,
NDFIP2, NEDD4L, NEDD8, NEU3, NEUROD1, NEWENTRY, NF1, NFAT5, NFATC1, NFATC3, NFATC4, NFE2L2, NFIC, NFKB1, NKX2-1, NKX3-1, NLRC5, NLRP3, NOD1, NOLC1, NOS2, NOS3, NOTCH1, NOTCH3, NOX1,
NOX4, NOXO1, NPHS1, NPM1, NPR1, NPR2, NR0B2, NR1H2, NR1H3, NR1H4, NR1I3, NR2C2, NR2F2, NR3C1, NR5A1, NRAS, NRF1, NRL, NSD3, NTRK1, NUCLEOLIN, NUP214, OAS3, OPRK1, OPRM1,
ORAI1, ORC1, OSBPL1A, OSM, OSR1, OTUD5, OXTR, P2RY2, P2RY6, PADI4, PAF1, PAH, PAK4, PANX1, PARP1, PAX2, PAX6, PAX8, PCK2, PCNA, PDCD1, PDE4D, PDE5A, PDGFC, PDGFRA,
PDGFRB, PDPK1, PEBP1, PECAM1, PELI2, PGF, PGR, PHF8, PHLPP1, PHLPP2, PI4KA, PIK3C2B, PIK3CA, PIK3CB, PIK3CG, PIM2, PITX1, PKD1, PKM, PLA2G1B, PLAC1, PLAU, PLAUR, PLCB3, PLCG1,
PLCG2, PLCZ1, PLG, PLK3, PMAIP1, PML, POLB, POLDIP2, POLL, POLR2A, POU4F2, POU5F1, PPARA, PPARG, PPARGC1A, PPARGC1B, PPP1R13B, PPP2CA, PRDX6, PRF1, PRKAA1, PRKAA2, PRKAB1, PRKACA, PRKAG1,
PRKAG2, PRKCA, PRKCD, PRKCE, PRKCH, PRKCI, PRKD1, PRKD2, PRKDC, PRKRA, PRMT5, PRNP, PROC, PRODH, PROM1, PRSS3, PRTN3, PSAP, PSEN1, PTEN, PTGS2, PTH, PTH1R, PTN, PTPA,
PTPN1, PTPN11, PTPRZ1, PTTG1, PURA, PYCARD, RAB26, RAB35, RAB3D, RAC1, RAC2, RACGAP1, RAD1, RAD50, RAF1, RAG1, RAG2, RALA, RAMP1, RAP1B, RAP1GDS1, RAP2C, RAPGEF1, RAPGEF2, RAPGEF3,
RARA, RARG, RASSF1, RB1, RB1CC1, RBFOX1, RBFOX2, RBL2, RBPJ, RELA, REST, RET, RETN, RFFL, RFK, RGR, RHNO1, RHOA, RHOB, RHOG, RICTOR, RIGI, RIPK1, RIPK4, RN7SK,
RNASE2, RNASEL, RNF111, RNF20, RNU4-1, ROCK1, RPA1, RPL11, RPL5, RPS6KA1, RPS6KA4, RPS6KA5, RPS6KB1, RPSA, RRAS, RRAS2, RRP1B, RSPO1, RUNX1, RUNX2, RUNX3, RXRA, RYK, S100A12, S100A4,
S100A6, S100A9, S100P, SAA1, SALL4, SAT1, SCN5A, SCNN1A, SCNN1G, SCYL1, SDC1, SDCBP, SELL, SELPLG, SENP1, SENP2, SENP3, SERPINA1, SERPINE2, SERPING1, SERPINI1, SERTAD1, SESN3, SET, SGK1,
SGK3, SHH, SIRT1, SKP2, SLC12A1, SLC1A2, SLC22A7, SLC34A2, SLC40A1, SLC8A1, SMAD1, SMAD2, SMAD3, SMAD4, SMAD5, SMAD7, SMAD9, SMARCA4, SMARCB1, SMARCD3, SMC2, SMO, SMURF2, SOCS1, SOD1,
SOX15, SOX2, SOX4, SOX9, SP1, SP3, SP4, SPHK1, SPI1, SPON1, SPP1, SPX, SRC, SREBF1, SREBF2, SREK1, SRSF9, SRY, STARD7, STAT1, STAT3, STAT5A, STAT5B, STAT6, STIM1,
STIM2, STING1, STK11, STK3, STK38, STK39, STRADA, SULT1A1, SULT1E1, SUMO1, SYK, TAB2, TAB3, TAF4, TAF9, TAL1, TAMALIN, TAOK1, TAP1, TAX1BP3, TBK1, TBP, TBXA2R, TCF3, TCF7L2,
TEAD4, TELO2, TERF2, TERF2IP, TERT, TFAM, TFDP1, TGFA, TGFB1, TGFBR1, TGFBR2, TGM2, THBS1, TICAM1, TJP2, TLR1, TLR2, TLR3, TLR4, TLR5, TLR6, TLR7, TLR8, TLR9, TMEM184B,
TMEM192, TMPRSS11E, TMPRSS13, TMPRSS2, TMPRSS3, TMPRSS4, TMPRSS6, TNF, TNFRSF10A, TNFRSF10B, TNFRSF11A, TNFRSF13B, TNFRSF17, TNFRSF1A, TNFRSF8, TNFSF10, TNFSF12, TNFSF13, TNFSF13B, TNK2, TNNI3, TOP1, TP53, TP53I3, TP63,
TP73, TPO, TRAF3, TRAF6, TRAP1, TRAPPC4, TRERF1, TREX1, TRIM27, TRIM5, TRPA1, TRPC3, TRPC4, TRPC5, TRPM2, TRPV1, TRRAP, TSC2, TSHR, TSLP, TTI1, TYROBP, UACA, UBTF, UGGT2,
ULBP2, USF2, UTRN, VAV2, VCL, VDR, VEGFA, VIM, VIP, VIPR1, VKORC1, VSNL1, VWF, WAS, WASF2, WNK2, WNT1, WNT16, WNT3A, WT1, XBP1, XIAP, YWHAG, YWHAQ, YWHAZ,
YY1, ZBP1, ZBTB7A, ZEB2, ZNF24, ZNF395
